Disease: autosomal dominant distal hereditary motor neuronopathy 5
Species: Rattus norvegicus
Database: Alliance of Genome Resources disease annotations
Description: An autosomal dominant distal hereditary motor neuronopathy that is characterized by onset of distal muscle weakness and atrophy predominantly affecting the upper limbs in the first few decades of life and that has material basis in heterozygous mutation in the GARS gene on chromosome 7p14.
Identifier: DOID:0111203
Synonyms: DHMN5; DHMN5A; DHMN-V; DHMN VA; distal hereditary motor neuronopathy, Harding type VA; distal hereditary motor neuronopathy type 5
Parent terms: is a autosomal dominant distal hereditary motor neuronopathy
Evidence codes: IEA electronic annotation

Associated genes (1):
- Gars1 (glycyl-tRNA synthetase 1): implicated via orthology, IEA based on GARS1 (Hsa)
